# mRNA m(6)A methyltransferase activity

Organism: Xenopus tropicalis
Source: Gene Ontology annotations
Aspect: molecular function
Evidence codes: IBA biological aspect of ancestor; IEA electronic annotation; ISS sequence or structural similarity

Catalysis of the reaction: an adenosine in mRNA + S-adenosyl-L-methionine = an N(6)-methyladenosine in mRNA + H+ + S-adenosyl-L-homocysteine. This activity is the methylation of adenines in mRNA with the consensus sequence RRACH, where R is a purine, and H is C, A, or U.

Genes annotated directly (3):
- mettl14 (methyltransferase 14, N6-adenosine-methyltransferase non-catalytic subunit): enables, ISS
- mettl16 (methyltransferase 16, RNA N6-adenosine): enables, IEA
- mettl3 (methyltransferase 3, N6-adenosine-methyltransferase complex catalytic subunit): enables, IEA; IBA

Shown not to apply (1):
- mettl14 : enables, ISS

Identifier: GO:0001734
Synonyms: mRNA (N6-adenosine)-methyltransferase activity
Parent terms: is a mRNA methyltransferase activity
